Organism: Caenorhabditis elegans
Source: Gene Ontology annotations
Aspect: biological process
Evidence codes: IBA biological aspect of ancestor

Genes annotated directly (1):
- W09D10.4 (Protein phosphatase): involved in, IBA

GO term: regulation of ubiquinone biosynthetic process
Any process that modulates the frequency, rate or extent of ubiquinone biosynthesis. Ubiquinone biosynthesis consists of the chemical reactions and pathways resulting in the formation of ubiquinone, a lipid-soluble electron-transporting coenzyme.
Identifier: GO:0010795
Parent terms: is a regulation of ketone biosynthetic process
Regulates: regulates ubiquinone biosynthetic process
